r1 part of the 'mesencephalic' trigeminal nucleus
Mus musculus (genes given as human orthologs), Harmonizome dataset Allen Brain Atlas Adult Mouse Brain Tissue Gene Expression Profiles

Set type: tissue
Association: gene-tissue associations by differential expression of gene across tissues
Measurement: gene expression by in situ hybridization

High expression (611):
MAOA, CBFB, METTL16, CTCF, TRIM36, ATXN10, UPP2, SQSTM1, PHF1, SPACA3, SCGB3A1, TSPAN12, RPS18, SCAMP5, ZCCHC2, GNPNAT1, NSD2, G3BP2, KLF14, CERS1, SMAD9, NFATC2, SLC30A9, PRR14L, SLC29A2,
RPAIN, TIMM10, LARP4, STBD1, KCNJ1, CRYGN, POM121L2, ZWINT, WWOX, SEM1, FTO, PTP4A2, AKTIP, PPP2R2D, RWDD1, LPCAT2, TXNL4A, SLC6A2, LTBR, NIPAL1, WDFY2, LOC101928991, PTOV1, HEATR5A, KRT34,
RARS1, DTL, TMCO6, PLS1, DCAF15, ACHE, LIPF, S100A13, TEX264, PLXNA1, ALKBH6, OVCH2, PLAA, LRRC24, LYRM1, PARD6A, UGT1A6, ATP5PO, RAC3, TRIM23, SCRT2, ZNF367, FUT9, LARP4B, ETF1,
DBH, COMMD9, DOCK11, CCDC38, HCFC1R1, MPLKIP, SYTL1, CDV3, SIX6, DMGDH, NUB1, PCM1, SCML4, CPNE3, ARMCX2, METTL4, UBE2U, SCOC, ZIK1, PMM1, GPX4, AGAP1, EXOC2, PLPP4, HSPE1,
IL12A, C8orf58, MMP13, IDI1, PCGF5, LRRD1, RPS4Y1, COX17, USP34, CNDP2, OVGP1, CFL2, SENP5, CLDN23, GZMH, NQO2, NEK7, SLC9D1, DRG1, ZNF471, TMEM151B, MUC5B, C5orf15, CYSRT1, CPT1A,
NDUFC1, PEX2, ABT1, MARF1, RNF34, MAPRE3, ZBTB42, PAIP2, CLPB, RGS13, CLK3, PAPSS1, MRE11, MRPL41, DDC, TENT4A, ARRB2, KLHL6, PREPL, KATNIP, HINT3, EIF4E2, PCYOX1L, PSMC2, SEC23A,
IGSF5, SEPHS2, USP9X, OCEL1, IKBIP, MYCT1, SMAD6, SMARCAL1, GMPPB, KLK14, TRMU, NLRC3, VWA8, PTGES3, ARL14EPL, USP6NL, TECTA, SLC37A4, SLC25A45, CREBRF, SUDS3, EEF1AKMT2, FAABTP, TMEM86B, ADAMTS3,
SLC10A3, FABP6, DPYSL3, EDN1, LENG1, EDEM3, SS18L2, SPTY2D1, AP4E1, AMN1, CUEDC2, NME1, DHRS1, BTBD2, UBR1, NGFR, ADPRH, COL14A1, BUD13, SESN2, BEST1, OSTF1, DDX51, PIM2, NICN1,
CFAP410, COXFA4L2, CASP14, EIF4B, AMIGO3, C5orf63, TEX26, LPCAT3, RPL7, ITSN2, LRSAM1, NT5C1A, LRRC3C, TSPAN6, ADIPOR1, MIEN1, GJB5, ARL8A, HSDL1, KDM6B, NTRK3, PPP3CC, COPRS, ZDHHC1, CAPZB,
USP14, FDX1, EPHB2, MAP1B, GKN1, AMER1, BBS2, FGD1, MAGEA11, PRKN, NMNAT1, DENND1B, EIF1AX, ATP11A, RPGRIP1L, SAE1, RNF19A, AKR1C3, KPNA2, GIP, ZNF689, SIN3A, TTC23L, SQLE, SYMPK,
DRAP1, DNTTIP1, RBM17, MYO6, ATP6V1F, SIRT1, UNKL, RPA2, ZFP30, NFKBIB, PRKAR2A, PRICKLE3, TYSND1, TMEM117, S100A10, TCHP, C8orf82, ICE2, ALG10, SLC7A6, RTKN2, GAMT, LRRC71, PUF60, VIRMA,
WDR75, RHBDD3, TMEM102, ACAT2, MTERF3, ACP1, CCDC110, PJVK, MOSPD2, FYTTD1, HPSE, TPRG1L, RPL4, RPS27A, INSC, BRI3, GMPR, SALL4, PHRF1, ACER2, PCBD1, RPS20, GOLIM4, RPL13A, ALG5,
EEA1, TRIM72, GTF2B, ENPP4, ZRANB3, PTK6, COPS3, ACADL, SEPTIN12, NAXE, SCAMP1, TRAPPC1, CTSW, ELAVL2, PGM1, LGALS3, C3orf18, PNPT1, ARHGAP15, COQ10A, MYO1E, PCNX4, FBXO5, TNK2, MSX2,
SLC9B2, SERF2, YBX2, CCT4, CDX4, CALCB, OVOS2P, ISCU, PRDX1, CSTF1, RGL2, HAT1, CACYBP, GDPD1, EPB41L4A, RPL13, LRCH4, CAPRIN1, WDR44, LRBA, NDUFB4, PFDN4, TM9SF2, NPLOC4, ADGRG2,
CCDC87, AHCYL2, ZNF274, PIAS4, ZNF48, INSR, POPDC2, RUVBL2, HMBS, G6PC3, SLC35E1, RAB4B, CCDC61, RECQL, CCL3L3, PCYT1A, DPM2, BTNL9, RNF113A, OSTN, S100A14, LRAT, KANSL3, EID2, TIMM9,
ZCRB1, DDX28, KLHL38, NUP54, PIEZO2, CXXC4, MSANTD3, ARMH3, DTWD2, VAT1L, DECR2, RADX, TAF6L, SGCB, MOGS, NAP1L5, APBA1, IHH, RNF223, TMEM132C, NAGLU, FOXF1, PFDN5, MEX3D, PRKAR1A,
VPS33B, PDCL3, C1QTNF12, ING3, RMP64, TMEM80, SYNC, P2RY13, SARNP, ANKMY1, COA3, SLC9A6, ATP6V1G3, MAP1LC3A, LRRC26, PANX1, CAND1, ARHGEF18, GRPEL2, RPF1, ZNF444, MSANTD1, PARP2, ORC4, GNE,
CYP51A1, PER3, ASPSCR1, NR1H2, FTMT, NOXRED1, DPP9, SKP1, JAG2, HSPBAP1, RRAGC, CREBL2, RBM14, METAP1, NME2, CCDC66, AKAP14, MYBPHL, C9orf72, NCAM1, APOBEC2, TNFSF14, RPL37, IRX4, FKBP11,
RSBN1L, ABHD12, ZFP62, PHKG2, ALG2, ZNF449, BNC2, FANCM, CLCA4, PRMT9, HTRA2, TMEM71, RPL6, PAIP2B, REL, UBFD1, TMPRSS5, SPATA21, CD151, ATR, CCDC9B, MRPL10, FAM114A2, SLC39A7, TPPP3,
MAZ, EHD4, SSR2, ASB10, RNF25, PCDH10, RAB32, INHBB, BEAN1, PIGB, LLGL1, RAF1, GLB1L, POLR2J, MOB3A, DNPEP, RNF181, NOD1, DEGS1, S100A1, ARL5A, ATP9A, LIMK2, C8B, LILRB4,
SLC9A7, BCHE, ASIC5, ZNF518A, NOG, HYPK, KCNIP4, LYSMD1, PARVB, SRP54, CYGB, POGLUT1, IL2RA, FBXL2, TEN1, NFAT5, ERICH6, SEPTIN2, DCUN1D5, MAP3K4, NUP205, AICDA, CCDC191, ALKBH5, RAMAC,
EFL1, DEXI, DMXL1, ANKFN1, ATP6V1G1, FKBP8, DYNLT1, CHCHD7, PPDPF, KLHL11, RIT2, CFAP57, SIAH3, BEND5, RPL7L1, PHOX2B, GADD45GIP1, SCO1, STX6, LIMS1, GHRL, MYLK4, FMC1, KIDINS220, RNF103,
ENPEP, SMIM14, CAMSAP1, NIPBL, ACTL6A, GRK1, LHFPL1, SLC7A1, UFSP2, EIF5B, CYREN, SHISA5, TMIGD1, PCID2, ZNF787, FCHSD2, GSDMD, IQCB1, ADRA2C, RWDD4, BCAP31, CBL, SKAP1, RBMS3, CHPF,
RAB39B, AK4, POU2AF2, ACTG2, C8G, TMEM8B, RASSF6, NINJ1, FEN1, HDDC2, CFAP43, DHX57, SLC7A5, WTAP, KRT13, FIGNL1, UBE2V2, NMUR1, CENPC, RHOQ, MAPKBP1, CHMP6, DRC2, FEZ2, PPEF1,
ZDHHC3, SMAD2, FAT1, PDRG1, SAP30L, NUMA1, DIAPH1, S100A8, SAMM50, SNX17, MED21

Low expression (416):
FJX1, BNIP2, MED7, TRIB3, IL34, ZDHHC23, C19orf25, C1QTNF9B, GMNC, PKN2, CXCL13, MPZL2, CRIP1, PKP4, TNFAIP2, SENP3, RAG1, CFB, TIMM22, NEMP1, LTF, AP5M1, PLEK2, RNF167, GNGT1,
SEC16A, DNMT3L, SLC35D4, AP4M1, VSIG10L, LMO7, RGL3, WDSUB1, TAAR6, NDST1, PLTP, ZNF786, COL22A1, SEC63, TRPC7, HIVEP2, INMT, BHLHE40, EDDM3B, ZDHHC5, TWF2, POU4F3, TOR4A, SLC47A1, CRABP2,
LRRC40, GCAT, NPFF, RAMP2, HLF, RHOBTB2, COLEC12, FOXD1, VKORC1, DPT, OR4C45, ASB6, ADGRD1, COL19A1, SMTN, ABTB2, ANKRD34A, PYGM, SNTA1, NOC2L, SLFN5, TMEM89, PRSS45P, SH3BP5, ZNF616,
LRRC45, GRIN1, ULBP1, PROX1, ZSCAN20, CASP7, GTF2H1, TERB1, IFT56, CRP, SCUBE3, ILF2, ABI1, FGFBP3, SH3YL1, UGGT2, TMEM248, CD320, MEI1, TMEM38A, WIPF1, PARP9, C1D, MRPS31, RMND1,
CINP, UCMA, KCNH6, EPCIP, PHF7, GSTM1, DNAH11, PIERCE2, OTUD6A, RAD51AP1, RAB8B, ACAP3, DNASE2, NR1I3, REG3G, FOXL1, UGT2B10, ZNF579, ARR3, GP6, H4C16, CLSPN, NXPH2, PRG2, MIXL1,
GPATCH8, CIMAP1A, KDM8, FAT4, GASK1B, MPZL3, LAG3, CSTF3, TRPV1, PGM2, MBL2, SLC14A2, C9orf40, SMAGP, CLEC4G, ZDHHC12, SNX24, MTBP, MYOD1, AP5B1, POMK, CCND1, ESPL1, FBXO8, RPP21,
WDR91, SNAI2, KLHL3, MB, ALKBH8, TMEM245, WDR36, UCHL5, BARHL2, GNPAT, PRPF38B, TMEM258, LLGL2, NT5E, SLC6A19, XIRP1, FBXO36, EIF5A, RNF185, ZNF613, OLFML1, EXO5, ZNF12, GALNT14, MIMS2,
KANK3, ADAMTSL1, FAH, PARD6B, ZBTB7B, MTHFR, CRYZ, RBBP8, SNRNP35, MOGAT2, BMP4, HIC1, IZUMO1R, DEPDC1B, KDM4B, GOLPH3L, GJB2, EMC2, SUSD5, POLR3B, MKRN1, ZC3H12B, HSF5, ZNF346, HTR5A,
CLDN5, MED12, ADAM29, VANGL1, SLC6A3, ATP6V0A4, CYYR1, OCIAD2, SPMIP5, KHSRP, WASHC1, ISX, ZFP3, ZBTB14, MBTD1, KLHL36, FMO1, MGAT1, SLC44A3, ERCC8, ZNF488, NLRX1, C16orf96, TRAK2, MKLN1,
PRDM14, CST11, FAM162B, NFYB, DAXX, ANXA13, DENND10, HMGCS2, TICAM1, DHX33, ACOT8, ALX1, CRY2, EMCN, AADAT, F3, PLSCR1, SSH2, TCF7L2, PCK1, SMC4, IGFBP6, CD300LB, CSRNP2, WNT5A,
FAM124A, BPIFB4, ZCCHC9, HK3, ADAMTS13, SBDS, DMBT1, CCDC117, ARHGAP19, NLRP5, PNRC2, OGFOD2, GNG12, SLC35E2B, DCTPP1, CAV1, SGIP1, ARMC12, CNOT8, TCL1A, GPA33, TLR9, COQ9, CD80, TKTL2,
GPX8, ADAMTS20, PEX11A, FCER2, EPCAM, HUS1, NINJ2, KRT1, PPM1D, ASIC4, SHMT1, ROR2, ARSB, SECISBP2L, RSPH6A, RASSF7, CTNND1, MFSD2B, SLC39A1, ANKMY2, ZFP42, MAML3, AMELY, ABL2, SLCO2A1,
RAB27A, ARHGAP32, SNX33, QRICH2, CHIA, TMEM240, GTF3C5, OR2T8, TRAT1, UVSSA, RUNX3, FCGR2B, DAGLA, LMO1, GPR132, LRRC38, TNFRSF19, SMTNL2, CD38, DERL2, SPMAP2L, NECTIN2, SERPINB12, TMEM144, IL2RB,
XRCC4, VSTM4, UNK, ABHD12B, PNMT, MYL1, RFX3, CD46, ALPG, ARHGEF7, KRT15, LRR1, CD19, PLEKHF1, CDH1, LYG1, CWC15, SUPT5H, AREL1, RBM4B, CCL22, ABCC9, PCNA, CLPX, NAA16,
BCL6, DIO2, AGMO, TAF7L, MYOM3, ACSM3, MICOS10, TOMM6, SPMAP1, NR4A1, HAUS4, HNMT, CREB5, MUSK, RFX1, NPY2R, SEMA4C, TMEM185B, B3GALT2, SYNPO, RNASE2, MOSMO, KCNQ4, RNF121, DUSP6,
CRISP2, MCM3, TMEM79, TRIP13, STOM, HNF4A, SLTM, LPAR5, DHFR, AXL, CDKL5, DCDC2, CSRP2, NTRK1, IL18, ARPP19, CD68, SZRD1, DNAJB11, FABP4, FOXR1, BCL2L2, GTF2E2, ARPP21, TLR6,
FOS, FAN1, SPC24, ANPEP, FHIT, STMND1, DUOXA1, SMIM3, WBP2NL, ALG3, PRSS23, SOCS2, CNPY4, RGCC, TULP3, PRPF3
